glycinergic synapse
Xenopus tropicalis, Gene Ontology annotations

A synapse that uses glycine as a neurotransmitter.

Identifier: GO:0098690
Parent terms: is a synapse
Aspect: cellular component
Evidence codes: IBA biological aspect of ancestor

Genes annotated directly: is active in, IBA (4):
- glra3 (glycine receptor alpha 3)
- glra2 (glycine receptor alpha 2)
- glra1 (glycine receptor alpha 1)
- glrb (glycine receptor beta)
